Organism: Homo sapiens
Source: Harmonizome dataset HMDB Metabolites of Enzymes
Set type: metabolite
Association: protein-metabolite associations by manual literature curation
Measurement: association by literature curation

Genes (8):
NDUFS7, NDUFS8, SDHB, SDHA, NDUFS1, NDUFS3, NDUFS2, NDUFV1

Set: Ubiquinol 8
A ubiquinol in which the polyprenyl substituent is octaprenyl. (Chemical Entities of Biological Interest Ontology, CHEBI_61682)
Link: http://www.hmdb.ca/metabolites/HMDB01060
